# PMC4580625-pone.0138726.s006.xlsx-Immune Molecular modules-MAF Mod MAF

Organism: Homo sapiens
Source: Enrichr library Rummagene transcription factors
Set type: gene sets mined from supplementary tables of open-access papers
Resource: https://rummagene.com/

Genes (95):
- PBX4 (PBX homeobox 4)
- TRIM35 (tripartite motif containing 35)
- FBLN7 (fibulin 7)
- MAF (MAF bZIP transcription factor)
- PHF19 (PHD finger protein 19)
- GPRIN3 (GPRIN family member 3)
- TNFRSF25 (TNF receptor superfamily member 25)
- LAT (linker for activation of T cells)
- PCBP4 (poly(rC) binding protein 4)
- ACE (angiotensin I converting enzyme)
- AGFG2 (ArfGAP with FG repeats 2)
- CCR4 (C-C motif chemokine receptor 4)
- CTLA4 (cytotoxic T-lymphocyte associated protein 4)
- OPTN (optineurin)
- NAP1L2 (nucleosome assembly protein 1 like 2)
- TSPAN18 (tetraspanin 18)
- DRC2 (dynein regulatory complex subunit 2)
- SIGIRR (single Ig and TIR domain containing)
- BICDL1 (BICD family like cargo adaptor 1)
- FBXL8 (F-box and leucine rich repeat protein 8)
- ATP8B2 (ATPase phospholipid transporting 8B2)
- BCL11B (BCL11 transcription factor B)
- CD6 (CD6 molecule)
- HAPLN3 (hyaluronan and proteoglycan link protein 3)
- SKAP1 (src kinase associated phosphoprotein 1)
- TMEM116 (transmembrane protein 116)
- CHD3 (chromodomain helicase DNA binding protein 3)
- MDFIC (MyoD family inhibitor domain containing)
- FOXP3 (forkhead box P3)
- PLCD1 (phospholipase C delta 1)
- PRKCQ (protein kinase C theta)
- ETS1 (ETS proto-oncogene 1, transcription factor)
- CEP170B (centrosomal protein 170B)
- NAP1L3 (nucleosome assembly protein 1 like 3)
- CD5 (CD5 molecule)
- TIGIT (T cell immunoreceptor with Ig and ITIM domains)
- NMT2 (N-myristoyltransferase 2)
- GIPC1 (GIPC PDZ domain containing family member 1)
- LRIG1 (leucine rich repeats and immunoglobulin like domains 1)
- GALNT12 (polypeptide N-acetylgalactosaminyltransferase 12)
- AMMECR1 (AMMECR nuclear protein 1)
- GRPEL2 (GrpE like 2, mitochondrial)
- WDR76 (WD repeat domain 76)
- LTBP4 (latent transforming growth factor beta binding protein 4)
- TDRKH (tudor and KH domain containing)
- RIC8B (RIC8 guanine nucleotide exchange factor B)
- WWP1 (WW domain containing E3 ubiquitin protein ligase 1)
- LCK (LCK proto-oncogene, Src family tyrosine kinase)
- TRAT1 (T cell receptor associated transmembrane adaptor 1)
- ESYT2 (extended synaptotagmin 2)
- LRFN3 (leucine rich repeat and fibronectin type III domain containing 3)
- THEM4 (thioesterase superfamily member 4)
- LIMA1 (LIM domain and actin binding 1)
- ICOS (inducible T cell costimulator)
- ITK (IL2 inducible T cell kinase)
- SPTAN1 (spectrin alpha, non-erythrocytic 1)
- TRAF1 (TNF receptor associated factor 1)
- TRIM46 (tripartite motif containing 46)
- AQP3 (aquaporin 3 (Gill blood group))
- CCDC85C (coiled-coil domain containing 85C)
- TNFRSF4 (TNF receptor superfamily member 4)
- PTPN13 (protein tyrosine phosphatase non-receptor type 13)
- SARDH (sarcosine dehydrogenase)
- IGFBP3 (insulin like growth factor binding protein 3)
- CRBN (cereblon)
- CDC25B (cell division cycle 25B)
- HLF (HLF transcription factor, PAR bZIP family member)
- RASA3 (RAS p21 protein activator 3)
- ARHGEF3 (Rho guanine nucleotide exchange factor 3)
- ITM2A (integral membrane protein 2A)
- INPP4B (inositol polyphosphate-4-phosphatase type II B)
- IL7R (interleukin 7 receptor)
- TTC39C (tetratricopeptide repeat domain 39C)
- BAG3 (BAG cochaperone 3)
- GPD1L (glycerol-3-phosphate dehydrogenase 1 like)
- CCND2 (cyclin D2)
- AK1 (adenylate kinase 1)
- CDC14A (cell division cycle 14A)
- GATA3 (GATA binding protein 3)
- RORA (RAR related orphan receptor A)
- CD2 (CD2 molecule)
- ANKH (ANKH inorganic pyrophosphate transport regulator)
- ZNF365 (zinc finger protein 365)
- AP3M2 (adaptor related protein complex 3 subunit mu 2)
- GOLGA7B (golgin A7 family member B)
- ST8SIA1 (ST8 alpha-N-acetyl-neuraminide alpha-2,8-sialyltransferase 1)
- POGLUT3 (protein O-glucosyltransferase 3)
- CD28 (CD28 molecule)
- RASGRP1 (RAS guanyl releasing protein 1)
- ANK3 (ankyrin 3)
- TC2N (tandem C2 domains, nuclear)
- REXO2 (RNA exonuclease 2)
- GALT (galactose-1-phosphate uridylyltransferase)
- MFHAS1 (multifunctional ROCO family signaling regulator 1)
- GPA33 (glycoprotein A33)

Study: PMC4580625
